iModulon: DguR iModulon
Species: Pseudomonas aeruginosa PAO1
Database: iModulonDB, dataset precise364
Regulator: DguR
Function: D-glu utilization
Category: Amino Acid and Nucleotide Biosynthesis
Overlap with the known regulon: precision 75%, recall 100%
Method: independent component analysis of an RNA expression compendium
Expression variance explained: 0.15%

Member genes:
- PA5081: hypothetical protein [Nucleotide transport and metabolism]
- PA5082: ABC transporter [Amino acid transport and metabolism]
- PA5083: hypothetical protein [Translation, ribosomal structure and biogenesis]
- PA5084: oxidoreductase [Amino acid transport and metabolism]
